Organism: Homo sapiens
Source: Harmonizome dataset HPO Gene-Disease Associations
Set type: phenotype
Association: gene-phenotype associations by mapping disease genes to disease phenotypes
Measurement: association by data aggregation

Genes (8):
SLC34A1, CTNS, ETFB, ETFDH, CYP27B1, SLC2A2, ETFA, DGUOK

Set: generalized aminoaciduria
An increased concentration of all types of amino acid in the urine. (Human Phenotype Ontology, HP_0002909)
Link: http://compbio.charite.de/hpoweb/showterm?id=HP:0002909
